microRNA set: all-trans retinal binding (GO:0005503)
Species: Homo sapiens
Database: miEAA, GO Annotations indirect mature

microRNAs (120):
hsa-miR-6758-5p, hsa-miR-509-3-5p, hsa-miR-6747-5p, hsa-miR-619-5p, hsa-miR-5193, hsa-miR-6756-5p, hsa-miR-5087, hsa-miR-342-5p, hsa-miR-129-5p, hsa-miR-6078, hsa-miR-1273h-3p, hsa-miR-4771, hsa-miR-4447, hsa-miR-4748, hsa-miR-1233-5p, hsa-miR-4781-3p, hsa-miR-7106-5p, hsa-miR-6796-5p, hsa-miR-3147, hsa-miR-3166, hsa-miR-4751, hsa-miR-4435, hsa-miR-875-3p, hsa-miR-4716-5p, hsa-miR-183-5p,
hsa-miR-711, hsa-miR-3689b-3p, hsa-miR-149-3p, hsa-miR-7705, hsa-miR-6128, hsa-miR-6887-3p, hsa-miR-6890-3p, hsa-miR-6854-5p, hsa-miR-5589-5p, hsa-miR-877-3p, hsa-miR-6881-3p, hsa-miR-7107-3p, hsa-miR-3158-5p, hsa-miR-4764-5p, hsa-miR-509-5p, hsa-miR-6812-5p, hsa-miR-6721-5p, hsa-miR-3689c, hsa-miR-6766-5p, hsa-miR-4306, hsa-miR-376b-3p, hsa-miR-1299, hsa-miR-376a-3p, hsa-miR-4644, hsa-miR-5089-5p,
hsa-miR-6506-5p, hsa-miR-6780a-5p, hsa-miR-6504-3p, hsa-miR-765, hsa-miR-3944-5p, hsa-miR-588, hsa-miR-376c-3p, hsa-miR-4722-5p, hsa-miR-6778-5p, hsa-miR-874-5p, hsa-miR-197-3p, hsa-miR-657, hsa-miR-4464, hsa-miR-4784, hsa-miR-6807-5p, hsa-miR-4472, hsa-miR-4527, hsa-miR-335-5p, hsa-miR-608, hsa-miR-411-5p, hsa-miR-4701-5p, hsa-miR-1304-3p, hsa-miR-4524a-3p, hsa-miR-4664-5p, hsa-miR-4418,
hsa-miR-6832-5p, hsa-miR-4425, hsa-miR-6737-5p, hsa-miR-7154-3p, hsa-miR-3150b-3p, hsa-miR-6742-5p, hsa-miR-4749-3p, hsa-miR-4732-3p, hsa-miR-4524b-3p, hsa-miR-6131, hsa-miR-1286, hsa-miR-6823-5p, hsa-miR-4728-5p, hsa-miR-134-3p, hsa-miR-4651, hsa-miR-6883-5p, hsa-miR-185-5p, hsa-miR-6841-5p, hsa-miR-6785-5p, hsa-miR-8068, hsa-miR-3663-5p, hsa-miR-873-5p, hsa-miR-4667-3p, hsa-miR-4438, hsa-miR-491-5p,
hsa-miR-6799-5p, hsa-miR-7151-3p, hsa-miR-6503-5p, hsa-miR-1273h-5p, hsa-miR-4666a-5p, hsa-miR-6779-5p, hsa-miR-6753-3p, hsa-miR-143-5p, hsa-miR-6804-5p, hsa-miR-30b-3p, hsa-miR-4731-5p, hsa-miR-6856-5p, hsa-miR-548s, hsa-miR-3151-5p, hsa-miR-4755-3p, hsa-miR-1265, hsa-miR-6819-5p, hsa-miR-3665, hsa-miR-3187-3p, hsa-miR-3689a-3p
